Compound: zandelisib
Species: Homo sapiens
Database: Probes & Drugs

Targets (5):
- PIK3CG (phosphatidylinositol-4,5-bisphosphate 3-kinase catalytic subunit gamma): inhibitor; biochemical pActivity 6.3
- PIK3CB (phosphatidylinositol-4,5-bisphosphate 3-kinase catalytic subunit beta): inhibitor; biochemical pActivity 6.5
- PIK3CA (phosphatidylinositol-4,5-bisphosphate 3-kinase catalytic subunit alpha): inhibitor; biochemical pActivity 6.3
- MTOR (mechanistic target of rapamycin kinase): inhibitor; biochemical pActivity 6.3
- PIK3CD (phosphatidylinositol-4,5-bisphosphate 3-kinase catalytic subunit delta): inhibitor; biochemical pActivity 7.0; drug target
